Pathway: Digestion of dietary carbohydrate
Species: Rattus norvegicus
Database: Reactome, Enrichment Map gene sets
Identifier: 10184849
Note: members projected from human orthologs

Genes (5):
- LOC120100609 (pancreatic alpha-amylase-like)
- Lct (lactase)
- Chit1 (chitinase 1)
- Si (sucrase-isomaltase)
- Chia (chitinase, acidic)
